microRNA set: Rabep1
Species: Mus musculus
Database: miEAA, NPInter mature

microRNAs (11):
- mmu-miR-342-3p
- mmu-miR-211-5p
- mmu-miR-10b-3p
- mmu-miR-204-5p
- mmu-miR-207
- mmu-miR-3099-3p
- mmu-miR-199a-3p
- mmu-miR-488-3p
- mmu-miR-328-3p
- mmu-miR-199b-3p
- mmu-miR-188-3p
